Organism: Xenopus tropicalis
Source: Gene Ontology annotations
Aspect: cellular component
Evidence codes: IBA biological aspect of ancestor; IEA electronic annotation; ISS sequence or structural similarity

Genes annotated directly (8):
- ubiad1 (UbiA prenyltransferase domain containing 1): located in, ISS; IEA | is active in, IBA
- pgap2 (post-GPI attachment to proteins 2): located in, IEA; ISS
- slc35a4 (solute carrier family 35 member A4): located in, IEA; ISS | is active in, IBA
- naa60 (N(alpha)-acetyltransferase 60, NatF catalytic subunit): located in, ISS; IEA | is active in, IBA
- slc26a9 (solute carrier family 26 (anion exchanger), member 9): is active in, ISS
- uxs1 (UDP-glucuronate decarboxylase 1): is active in, ISS
- hace1 (HECT domain and ankyrin repeat containing E3 ubiquitin protein ligase 1): located in, ISS
- slc30a5 (solute carrier family 30 (zinc transporter), member 5): located in, ISS

Genes annotated directly: located in, IEA (286):
a4galt, a4galtl, a4gnt, abcb6, abo2, ap3d1, arcn1, arfgap2, arfgap3, arfip1, arfip2, arhgap21, arhgap23, arl3, arl3l2, atl1, b3galt1l, b3galt2l.11, b3galt2l.8, b3galt5.6, b3gnt2, b3gnt3, b4galnt1, b4galnt2, b4galt1,
b4galt1.2, b4galt1l, b4galt2, b4galt3, b4galt3l1, b4galt3l2, b4galt4, b4galt5, b4galt6, b4galt7, b4gat1, bet1l, cav1, cav2, cav3, cav3.2, chpt1, chst1, chst10, chst11, chst12, chst13, chst14, chst1l, chst2,
chst3, chst4, chst5, chst6, chst7, chst8, chst9l, chst9l.4, clcn5, clstn1, clstn2, clstn3, clvs1, cog1, cog2, cog3, cog4, cog5, cog6, cog7, cog8, copa, copb1, copb2, cope,
copz1, copz2, cux1, dbnl, dhcr24, dhh, dop1a, dop1b, drd2, ebag9, ece2, emp2, ergic2, fut4, fzd5, gabarapl2, gad2, gal3st1, gal3st2, gal3st3, gal3st4, gal3st4.2, gal3st4.3, gal3st4.4, gal3st4.5,
gal3st4.6, galnt1, galnt10, galnt11, galnt12, galnt13, galnt14, galnt15, galnt16, galnt17, galnt18, galnt2, galnt3, galnt4, galnt5, galnt6, galnt6.2, galnt6.3, galnt7, galnt9, galntl6, gba2, gcnt1, gcnt2.2, gcnt3,
gcnt4, gcnt7, glt8d1, gnpnat1, gnptab, golga1, golga7, golga7b, golim4, golt1b, gopc, gorasp1, gorasp2, gper1, has2, hs2st1, hs3st2, hs3st3a1, hs3st3b1, hs3st5, hs3st6, ihh, itm2b, large1, large2,
leprot, lfng, litaf, LOC100485996, LOC100486078, LOC100490508, LOC100490678, LOC100491539, LOC100492379, LOC100493218, LOC100493232, LOC100493555, LOC100493872, LOC100494225, LOC100494334, LOC100494545, LOC100495967, LOC100496344, LOC100497034, LOC100497191, LOC100497654, LOC100497665, LOC101733382, LOC101733668, LOC101733902,
LOC101734480, LOC116410858, LOC116410910, LOC448276, LOC613053, lyset, maneal, mapkap1, marchf4, marchf9, mbtps1, mettl1, mgat1, mgat4a, mgat5, mgat5b, mmgt1, mospd1, mtor, napepld, ndfip1, ndst1, pdcd10, pikfyve, pitpnb.2,
pkmyt1, plce1, pld1, plpp3, pofut3, pofut4, psen1, psen2, pxylp1, rab11fip5, rab12, rab36, rasgrp1, rasgrp3, rfng, rhbdf1, rheb, rnf24, rock1, rtn3, scap, scoc, sec16a, sh3glb1, shh,
slc10a7, slc30a7, slc50a1, slc9a8, smpd3, snap29, sppl2b, spring1, srebf1, srebf2, st3gal3, st3gal4, st3gal5, st3gal6, st6galnac2, st6galnac3, st6galnac4, st6galnac5, st6galnac6, st8sia2, st8sia3, st8sia4, st8sia5, st8sia6, sting1,
stx10, stx12, stx16, stx6, surf4.2, tmem167a, tmem167b, tmem59, tmem59l, tmem87a, tmem87b, tnks, tnks2, tpst1, tpst2, trim23, ugcg, uso1, usp32, ust, wls, XB5922676, XB5932841, XB990816, xylt1,
xylt2, yipf1, yipf2, yipf4, yipf5, yipf6, yipf7, ykt6, zdhhc4, zdhhc8, zdhhc9

Genes annotated directly: located in, IEA | is active in, IBA (64):
- acbd3 (acyl-CoA binding domain containing 3)
- b3galnt2 (beta-1,3-N-acetylgalactosaminyltransferase 2)
- b3galt1 (Beta-1,3-galactosyltransferase 1)
- b3galt2 (Beta-1,3-galactosyltransferase 2)
- b3galt2l (Beta-1,3-galactosyltransferase 2 like)
- b3galt2l.10 (beta-1,3 galactosyltransferase 2 like gene 10)
- b3galt2l.13 (beta-1,3 galactosyltransferase 2 like gene 13)
- b3galt2l.9 (beta-1,3 galactosyltransferase 2 like gene 9)
- b3galt4 (Beta-1,3-galactosyltransferase 4)
- b3galt5 (beta-1,3-galactosyltransferase 5 gene 1)
- b3galt5.2 (beta-1,3-galactosyltransferase 5 gene 2)
- b3galt5.3 (Beta-1,3-galactosyltransferase 5 gene 3)
- b3galt5.4 (beta-1,3-galactosyltransferase 5 gene 4)
- b3galt5.5 (Beta-1,3-galactosyltransferase 5 gene 5)
- b3galt5l (beta-1,3-galactosyltransferase 5-like)
- b3galt6 (Beta-1,3-galactosyltransferase 6)
- b3galt9 (beta-1,3-galactosyltransferase 9)
- b3gat1 (beta-1,3-glucuronyltransferase 1)
- b3gat1l (beta-1,3-glucuronyltransferase 1 like)
- b3gat2 (beta-1,3-glucuronyltransferase 2)
- b3gat3 (beta-1,3-glucuronyltransferase 3)
- b3gnt3.2 (UDP-GlcNAc:betaGal beta-1,3-N-acetylglucosaminyltransferase 3, gene 2)
- b3gnt4 (UDP-GlcNAc:betaGal beta-1,3-N-acetylglucosaminyltransferase 4)
- b3gnt5 (UDP-GlcNAc:betaGal beta-1,3-N-acetylglucosaminyltransferase 5)
- b3gnt7 (UDP-GlcNAc:betaGal beta-1,3-N-acetylglucosaminyltransferase 7)
- b3gnt9 (UDP-GlcNAc:betaGal beta-1,3-N-acetylglucosaminyltransferase 9)
- casd1 (CAS1 domain containing 1)
- copg1 (COPI coat complex subunit gamma 1)
- copg2 (COPI coat complex subunit gamma 2)
- dmac2
- ergic1 (endoplasmic reticulum-golgi intermediate compartment 1)
- ergic3
- glg1
- golga5 (golgin A5)
- gosr1
- hpd (4-hydroxyphenylpyruvate dioxygenase)
- hpd-like.2 (4-hydroxyphenylpyruvate dioxygenase like gene 2)
- lman2 (lectin, mannose-binding 2)
- lman2l (lectin, mannose-binding 2-like)
- LOC101733889 (N-acetyllactosaminide beta-1,3-N-acetylglucosaminyltransferase 4-like)
- LOC101734599 (beta-1,3-galactosyltransferase 5)
- LOC116409851 (N-acetyllactosaminide beta-1,3-N-acetylglucosaminyltransferase 3-like)
- LOC116409854 (acetylgalactosaminyl-O-glycosyl-glycoprotein beta-1,3-N-acetylglucosaminyltransferase-like)
- man2a1 (mannosidase, alpha, class 2A, member 1)
- manea (mannosidase, endo-alpha)
- pgap3 (post-GPI attachment to proteins 3)
- pgap4 (post-GPI attachment to proteins GalNAc transferase 4)
- pomgnt1 (protein O-linked mannose N-acetylglucosaminyltransferase 1 (beta 1,2-))
- rab2a (RAB2A, member RAS oncogene family)
- rab2b (rab2b, member RAS oncogene family)
- sgms1 (sphingomyelin synthase 1)
- slc35a1 (solute carrier family 35 (CMP-sialic acid transporter), member A1)
- slc35a2 (solute carrier family 35 member A2)
- slc35a3 (solute carrier family 35 (UDP-N-acetylglucosamine (UDP-GlcNAc) transporter), member A3, gene 1)
- slc35a3.2 (solute carrier family 35 (UDP-N-acetylglucosamine (UDP-GlcNAc) transporter), member A3, gene 2)
- slc35a5 (solute carrier family 35 member A5)
- st6galnac1 (ST6 (alpha-N-acetyl-neuraminyl-2,3-beta-galactosyl-1,3)-N-acetylgalactosaminide alpha-2,6-sialyltransferase 1)
- stx5 (syntaxin 5)
- sys1
- vps45 (vacuolar protein sorting 45 homolog)
- XB5969542 (provisional ortholog of UDP-GlcNAc:betaGal beta-1,3-N-acetylglucosaminyltransferase 7)
- yif1b
- zdhhc13 (zinc finger DHHC-type containing 13)
- zdhhc17 (zinc finger DHHC-type containing 17)

Genes annotated directly: located in, ISS; IEA (7):
kdelr1, kdelr2, kdelr3, pi4k2b, pld3, st8sia1, wscd1

Genes annotated directly: is active in, IBA (58):
sgms2, LOC101733959, mgat2, LOC116408582, ier3ip1, furin, pex7, cplx3, tmed8, fkrp, qsox1, pcsk4, LOC100489278, blzf1, acer2, qsox2, mgat2l, man1a1, rab19, slc35e4, man1c1, slc35c1, samd8, slc35d2, golga3,
LOC116409818, atp2c2, rab43, rer1, huwe1, man2a2, slc35b2, sec22b, scfd1, rnf121, pcsk5, slc35b4, tvp23a, ric1, kras, ftcd, tvp23b, atp2c1, rgp1, tex261, lman1, slc35b1, pcsk7, pmepa1, unc50,
fktn, ldlrad4, arfgap1, man1a2, slc35e1, LOC101732799, slc35d1, ift27

GO term: Golgi membrane
The lipid bilayer surrounding any of the compartments of the Golgi apparatus.
Identifier: GO:0000139
Synonyms: Golgi apparatus membrane
Parent terms: is a bounding membrane of organelle; part of Golgi apparatus
